hsa-miR-4757-3p
Homo sapiens, Harmonizome dataset TargetScan Predicted Nonconserved microRNA Targets

Link: http://www.targetscan.org/cgi-bin/targetscan/vert_70/targetscan.cgi?mirg=hsa-miR-4757-3p
Set type: microRNA
Association: target gene-microRNA associations predicted using nonconserved miRNA seed sequences
Measurement: association by computational motif search

Genes (54):
- CIAO1 (cytosolic iron-sulfur assembly component 1)
- MAST4 (microtubule associated serine/threonine kinase family member 4)
- ZNF235 (zinc finger protein 235)
- LINC02872 (long independently transcribed non-coding RNA 2872)
- CCDC144NL (CCDC144A N-terminal like (pseudogene))
- ZNF670 (zinc finger protein 670)
- ABRAXAS2 (abraxas 2, BRISC complex subunit)
- RAB29 (RAB29, member RAS oncogene family)
- ANXA5 (annexin A5)
- ORC2 (origin recognition complex subunit 2)
- GPR158 (G protein-coupled receptor 158)
- GTF2H5 (general transcription factor IIH subunit 5)
- CCDC71L (coiled-coil domain containing 71 like)
- DUXA (double homeobox A)
- GNA13 (G protein subunit alpha 13)
- HAPSTR1 (HUWE1 associated protein modifying stress responses)
- TLN2 (talin 2)
- NUP35 (nucleoporin 35)
- CRYBA1 (crystallin beta A1)
- FMR1 (fragile X messenger ribonucleoprotein 1)
- PDE4DIP (phosphodiesterase 4D interacting protein)
- KNL1 (kinetochore scaffold 1)
- CTSG (cathepsin G)
- EIF5AL1 (eukaryotic translation initiation factor 5A like 1)
- CSMD1 (CUB and Sushi multiple domains 1)
- SPTBN1 (spectrin beta, non-erythrocytic 1)
- RBM28 (RNA binding motif protein 28)
- XG (Xg glycoprotein (Xg blood group))
- FPGT (fucose-1-phosphate guanylyltransferase)
- PTX3 (pentraxin 3)
- GTPBP10 (GTP binding protein 10)
- CDYL (chromodomain Y like)
- IKBIP (IKBKB interacting protein)
- FGA (fibrinogen alpha chain)
- LCA5 (lebercilin LCA5)
- IFNA1 (interferon alpha 1)
- DFFB (DNA fragmentation factor subunit beta)
- DNAJC1 (DnaJ heat shock protein family (Hsp40) member C1)
- LUC7L2 (LUC7 like 2, pre-mRNA splicing factor)
- PITPNM2 (phosphatidylinositol transfer protein membrane associated 2)
- HHLA1 (HHLA1 neighbor of OC90)
- SFXN1 (sideroflexin 1)
- HTR3E (5-hydroxytryptamine receptor 3E)
- DACH1 (dachshund family transcription factor 1)
- CHL1 (cell adhesion molecule L1 like)
- ATP2A3 (ATPase sarcoplasmic/endoplasmic reticulum Ca2+ transporting 3)
- CD200 (CD200 molecule)
- ZNF765 (zinc finger protein 765)
- PPP3R1 (protein phosphatase 3 regulatory subunit B, alpha)
- PNPLA4 (patatin like domain 4, phospholipase and triacylglycerol lipase)
- COL9A1 (collagen type IX alpha 1 chain)
- DGKQ (diacylglycerol kinase theta)
- ASAH1 (N-acylsphingosine amidohydrolase 1)
- PPFIA2 (PPFI scaffold protein A2)
